protein import into mitochondrial intermembrane space
Rattus norvegicus, Gene Ontology annotations

The import of proteins from the cytosol across the outer mitochondrial membrane into the intermembrane space.

Identifier: GO:0045041
Synonyms: mitochondrial intermembrane space protein import; protein import into mitochondrial IMS; protein transport into mitochondrial IMS; protein transport into mitochondrial intermembrane space
Parent terms: is a mitochondrial protein import pathway
Child terms with annotated genes: protein import into the intermembrane space via the disulfide relay system (3)
Aspect: biological process
Evidence codes: IBA biological aspect of ancestor; IEA electronic annotation; ISO sequence orthology; ISS sequence or structural similarity

Genes annotated directly (9):
- Timm23 (translocase of inner mitochondrial membrane 23): involved in, ISO
- Ccs (copper chaperone for superoxide dismutase): involved in, ISO
- Chchd4l1 (coiled-coil-helix-coiled-coil-helix domain containing 4 like 1): involved in, IEA
- LOC120094797 (mitochondrial intermembrane space import and assembly protein 40-like): involved in, IEA; IBA
- Aifm1 (apoptosis inducing factor, mitochondria associated 1): involved in, ISS; IEA; ISO
- Chchd4 (coiled-coil-helix-coiled-coil-helix domain containing 4): involved in, IEA; IBA
- Hspd1 (heat shock protein family D (Hsp60) member 1): involved in, IBA
- ENSRNOG00000065699: involved in, IBA
- Hspd1l1 (heat shock protein family D (Hsp60) member 1 like 1): involved in, IBA

Further genes annotated to more specific terms (1):
Gfer
